Relations of Homo sapiens CRSP5 in curated interaction databases, through Pathway Commons

CRSP5 interacts with MED14 (BioGRID) [PMID 9989412].